Pinealocytes
Mus musculus, PanglaoDB

Organ: Brain
Germ layer: Ectoderm

Canonical markers (24):
Aanat Adra1b Adrb1 Asmt Cacna1f Chrna3 Chrnb4 Cnga1 Cngb1 Crem Crx Drd4 Gng13 Gngt1 Gngt2 Neurod1 Pde10a Pde6b Pde6c Pmepa1 Sag Rom1 Slc6a6 Tph1
